Organism: Homo sapiens
Source: Harmonizome dataset COSMIC Cell Line Gene Mutation Profiles
Set type: cell line
Association: gene-cell line associations by mutation of gene in cell line
Measurement: gene mutation by data aggregation

Genes (388):
AARS1, ABCG8, ABI3BP, ACAT1, ACSL1, ACTR1B, ACTR3, ADA2, ADAM17, ADAMTSL2, ADCY6, ADCY9, ADGRA3, ADGRE2, ADGRF4, ADRA1A, AGAP2, AGER, AHNAK, AMOTL1, ANAPC1, ANO5, APC, APCDD1, ARAP2,
ARFGEF3, ARHGEF17, ARHGEF18, ARVCF, ATG9B, ATP2B3, ATP6V0A4, BAZ1A, BBX, BCAS1, BLM, BMP3, BRAF, BUD31, C2CD3, CACNA1A, CARD14, CASKIN1, CBLB, CBLL1, CC2D2A, CCDC144CP, CCDC33, CCDC85A, CCL18,
CD44, CDC27, CDC42EP4, CDH13, CDH2, CDH3, CDHR1, CDK20, CEL, CEP170B, CFAP52, CHD5, CHEK2, CHML, CHRND, CHST3, CIT, CMTM2, CNKSR3, CNPPD1, COL11A2, COPB2, CPEB1, CRTC1, CSE1L,
CSMD3, CTCFL, CTSB, CUBN, CXCR1, CYLD, CYP11B1, DENND11, DGCR2, DGKD, DHX9, DLG2, DLGAP4, DLX3, DMTF1, DNAH11, DNAJC16, DNHD1, DNMT1, DPH2, DPYS, DSG3, DYNC1H1, DYNC1I2, DYSF,
EBAG9, ECSIT, EFL1, ENO4, EPB41L2, EPS8, EPS8L3, ERCC2, ETNPPL, EXOC1, EXT1, FAM114A2, FAM182B, FAM90A20, FANCD2, FAT3, FBLN2, FBXL19, FER1L6, FERD3L, FLRT3, FREM1, FRK, FYCO1, GABRE,
GARIN4, GARNL3, GCC1, GCC2, GLP1R, GNPTAB, GOLGA2, GOLGA8IP, GOLM2, GOT2, GPC4, GRIN3B, GTPBP10, HEPACAM2, HERC2, HIPK2, HIVEP1, HLA-B, HLA-C, HLA-DOB, HMCN1, HRNR, HSD17B2, HSPG2, IARS2,
IDH3B, IFFO2, IFI16, IFITM10, IFT52, IGSF9B, IKBKB, IL1RAPL2, ING1, JARID2, JUP, KCNA7, KCNG1, KCNG4, KCNJ12, KCNT1, KDELR2, KDM4E, KDM6A, KDM6B, KIF1A, KIF6, KIR3DL3, KIRREL1, KLHL12,
KLHL17, KMT2C, KMT2D, KNTC1, KRIT1, KRT1, KSR2, LAMB1, LANCL2, LAP3, LBP, LCT, LGR4, LIFR, LILRB4, LORICRIN, LOXHD1, LOXL1, LPCAT2, LPIN2, LRP2, LRP6, LRRC45, LTBP1, LTBP3,
LTK, MAGI1, MAMDC4, MAN1A1, MAP1B, MAP3K14, MAPK8IP2, MARS1, MINDY2, MMP24, MORC1, MRPS31, MTHFD2, MUC16, MUC4, MYH9, NAALADL2, NCOA3, NEB, NEFH, NETO2, NEU1, NEUROD4, NHS, NID1,
NME8, NOC2L, NOM1, NR3C2, NSMCE3, NT5C2, NUDT12, NUP62, OR13C3, OR4A13P, OR4M2, OR52J3, OR5C1, OR9A2, PACS1, PALLD, PAPOLG, PCDH15, PCDHA7, PCDHGC3, PCNX1, PDE4C, PDK3, PEX6, PIGU,
PLA2G4C, PLEKHG7, PLK4, PMS2P1, POLRMT, POM121, PON3, POPDC1, PRELP, PREX2, PRKG1, PRM1, PRRT3, PRSS23, PRSS54, PRX, PSD, PSD3, PTCH1, PTCH2, PTEN, PWWP3B, RAI2, RBBP5, RBM14,
RCN2, RELN, RIF1, RIMS2, RNF20, ROBO1, RPS20, RPS6KB1, RSAD1, RSKR, RUNDC3A, RYR2, RYR3, S100A11, SACK1B, SCP2, SDC4, SELP, SEPTIN12, SETBP1, SEZ6L, SH2B3, SIGLEC5, SLAMF6, SLC25A10,
SLC25A36, SLC26A3, SLC35E4, SLC41A2, SLC43A2, SLC5A2, SLIT1, SMPD4, SOS1, SOX30, SP1, SPATA3, SPRR2F, SPTBN5, STAB2, STEAP1, STK10, STK38L, STON1-GTF2A1L, STXBP5L, SYTL3, TANC2, TANGO6, TAP1, TAP2,
TBC1D5, TCEA1, TCIRG1, TFIP11, TFPI2, TGFBI, TGM3, THEMIS, TJP3, TMEM129, TMEM179, TMEM232, TMEM62, TMPRSS9, TOM1L1, TOMM70, TOP3B, TP53, TRAK2, TRAPPC8, TRIM36, TRIM55, TRIM69, TRIML1, TSC2,
TSHZ3, TSTD1, TTN, UGT2B10, UGT8, USP32, UTRN, VCAN, VPS13A, VPS13C, VPS16, WDR13, WDR41, WHRN, WIPF3, XKR4, XPO7, YDJC, YIPF5, YKT6, ZFP41, ZIC2, ZMIZ1, ZMIZ2, ZNF132,
ZNF175, ZNF189, ZNF23, ZNF300, ZNF331, ZNF341, ZNF350, ZNF407, ZNF45, ZNF580, ZNF592, ZNF716, ZYG11B

Gene set: WM1552C
disease: primary superficial spreading melanoma in radial growth phase/vertical growth phase (Cell Line Ontology, CLO_0009614)
